Organism: Homo sapiens
Source: Harmonizome dataset PFOCR Pathway Figure Associations 2024
Set type: pathway
Association: protein-pathway associations extracted from figures in published literature
Measurement: association by literature curation

Genes (9):
- CRTC2 (CREB regulated transcription coactivator 2)
- PFKFB3 (6-phosphofructo-2-kinase/fructose-2,6-biphosphatase 3)
- HNF4A (hepatocyte nuclear factor 4 alpha)
- SNRK (SNF related kinase)
- IRS1 (insulin receptor substrate 1)
- KSR1 (kinase suppressor of ras 1)
- TSC2 (TSC complex subunit 2)
- HDAC5 (histone deacetylase 5)
- MAP2 (microtubule associated protein 2)

Set: PMC2756045__F2
LKB1-AMPK pathway: metabolism and growth control in tumor suppression (Pathway Figure Optical Character Recognition, )
Study: PMC2756045
Link: https://pfocr.wikipathways.org/figures/PMC2756045__F2.html
